protein deubiquitination
Gallus gallus, Gene Ontology annotations

The removal of one or more ubiquitin groups from a protein.

Identifier: GO:0016579
Synonyms: deubiquitination; protein deubiquitinylation; protein deubiquitylation
Parent terms: is a protein modification by small protein removal
Child terms with annotated genes: monoubiquitinated protein deubiquitination (5); protein K29-linked deubiquitination (2); protein K11-linked deubiquitination (9); protein K6-linked deubiquitination (2); protein K63-linked deubiquitination (18); protein K48-linked deubiquitination (17); protein deubiquitination involved in ubiquitin-dependent protein catabolic process (4); protein linear deubiquitination (3); protein K27-linked deubiquitination (1); protein K33-linked deubiquitination (3)
Aspect: biological process
Evidence codes: IDA direct assay; IEA electronic annotation; ISS sequence or structural similarity

Genes annotated directly (2):
- OTUD6A (OTU deubiquitinase 6A): involved in, ISS; IEA
- USP2 (ubiquitin specific peptidase 2): involved in, IDA PMID:9325273; IEA

Genes annotated directly: involved in, IEA (57):
- A0A8V1AEV7
- A0A8V1ALD4
- ATXN3 (ataxin 3)
- CYLD (CYLD lysine 63 deubiquitinase)
- G3BP1 (G3BP stress granule assembly factor 1)
- JOSD1 (Josephin domain containing 1)
- LOC420294 (cylindromatosis-like)
- OTUB1 (OTU deubiquitinase, ubiquitin aldehyde binding 1)
- OTUD3 (OTU deubiquitinase 3)
- OTUD7A (OTU deubiquitinase 7A)
- STAMBP (STAM binding protein)
- STAMBPL1 (STAM binding protein like 1)
- TNFAIP3 (TNF alpha induced protein 3)
- UCHL1 (ubiquitin C-terminal hydrolase L1)
- UCHL3 (ubiquitin C-terminal hydrolase L3)
- UCHL5 (ubiquitin C-terminal hydrolase L5)
- USP1 (ubiquitin specific peptidase 1)
- USP12 (ubiquitin specific peptidase 12)
- USP12-like (ubiquitin specific peptidase 12-like)
- USP13 (ubiquitin specific peptidase 13)
- USP14 (ubiquitin specific peptidase 14)
- USP15 (ubiquitin specific peptidase 15)
- USP16 (ubiquitin specific peptidase 16)
- USP19 (ubiquitin specific peptidase 19)
- USP20 (ubiquitin specific peptidase 20)
- USP22 (ubiquitin specific peptidase 22)
- USP24 (ubiquitin specific peptidase 24)
- USP25 (ubiquitin specific peptidase 25)
- USP3 (ubiquitin specific peptidase 3)
- USP30 (ubiquitin specific peptidase 30)
- USP31 (ubiquitin specific peptidase 31)
- USP33 (ubiquitin specific peptidase 33)
- USP34 (ubiquitin specific peptidase 34)
- USP35 (ubiquitin specific peptidase 35)
- USP37 (ubiquitin specific peptidase 37)
- USP38 (ubiquitin specific peptidase 38)
- USP39 (ubiquitin specific peptidase 39)
- USP4 (ubiquitin specific peptidase 4)
- USP40 (ubiquitin specific peptidase 40)
- USP41 (ubiquitin specific peptidase 41)
- USP42 (ubiquitin specific peptidase 42)
- USP43 (ubiquitin specific peptidase 43)
- USP44 (ubiquitin specific peptidase 44)
- USP45 (ubiquitin specific peptidase 45)
- USP46 (ubiquitin specific peptidase 46)
- USP47 (ubiquitin specific peptidase 47)
- USP48 (ubiquitin specific peptidase 48)
- USP49 (ubiquitin specific peptidase 49)
- USP5 (ubiquitin specific peptidase 5)
- USP53 (ubiquitin specific peptidase 53)
- USP54 (ubiquitin specific peptidase 54)
- USP6 (ubiquitin specific peptidase 6)
- USP8 (ubiquitin specific peptidase 8)
- USP9 (ubiquitin specific peptidase 9)
- VCPIP1 (valosin containing protein interacting protein 1)
- ZC3H12A (zinc finger CCCH-type containing 12A)
- ZRANB1 (zinc finger RANBP2-type containing 1)

Genes annotated directly: involved in, IEA; ISS (4):
USP7, BAP1, USP10, USP28

Further genes annotated to more specific terms (12):
ABRAXAS2, BRCC3, MINDY3, MINDY4, MINDY4B, OTU, OTUD1, OTUD4, OTUD7B, PSMD14, SPATA2, YOD1
